# siRNA transcription

Organism: Gallus gallus
Source: Gene Ontology annotations
Aspect: biological process
Evidence codes: IEA electronic annotation

The transcription of a small interfering RNA from an RNA template.

Genes annotated directly (1):
- TERT (telomerase reverse transcriptase): involved in, IEA

Identifier: GO:0140745
Parent terms: is a RNA-templated transcription
